microRNA set: CFL2
Species: Homo sapiens
Database: miEAA, NPInter precursor

microRNAs (1):
- hsa-mir-30c-1
